CLOCK (clock circadian regulator)
Homo sapiens, ChEA3 tissue library, all tissues

Content: genes co-expressed with the factor in samples of this tissue

Co-expressed genes (300):
SH2D4A, CDC42BPA, ZNF840P, WEE2, NLRP9, TUBB8P7, TJP1, TUBB8, TPRXL, REC114, NLRP4, C11orf40, TRIM77, GDF9, FIGLA, KPNA7, ACTL8, H1-1, EBLN1, EIF4E1B, MED13, GOLGA4, OOEP, RBM46, RP1-253B10.1,
TUBB7P, UNC13C, NLRP13, TUBB8B, CUL5, PAIP1, ACCSL, NLRP11, PIK3C2A, LIMA1, ESRP1, GEMIN5, BTG4, UBR3, KTN1, ZAR1L, DLGAP5, CARMIL1, CSNK1A1, CCNB3, CFAP58, WDFY3, RP3-454G6.2, FAM13A, NR3C2,
CCDC6, USP31, ZAR1, PDE8B, NF1, OOSP2, BCL2L10, DST, ZP2, HSF2BP, CDK7, TUBBP5, TUBB8P4, DPPA3, DPPA5, IPO8, AKAP11, BOD1, PTTG1, ESCO2, SOHLH2, RAPH1, PADI6, ZP4, UBE2Q2,
NCKAP1, TOR1AIP2, DCDC2, GNG12, TAOK1, NLRP5, NUDT12, SUPT20HL2, DLG1, ERCC6, PABPN1L, AFF4, SPDL1, DNMT1, TECTA, GTF2A1L, SLC39A9, MKRN6P, NOC3L, SLK, SGMS2, ZNF215, TASOR2, HAPSTR1, NPM2,
TEAD1, ATL3, EZHIP, PDE6C, SMAD2, CCDC178, LPP, CCNYL1, TMEM33, FAM114A1, SLC4A7, ARHGAP29, ZHX3, NFAT5, ADAD1, RANBP2, PPP6R3, H1-8, MTUS1, REV3L, OTX2, DNAJB14, TDRD1, OOSP1, REEP3,
TWF1, LARP4, GPR39, DDX10, CPLANE1, KMT2C, RAB21, TENT4A, USP34, PROSER1, FAM220A, LCLAT1, TRIP11, LRP6, KATNAL1, SYCP2, SAR1B, TSPYL5, GOLGB1, NCAPD2P1, TAX1BP1, PTPN14, ARHGEF12, ABCC6P1, BMPR2,
SAXO1, TUBB8P9, RIIAD1, IQUB, ZNF597, FAM228A, PATJ, PPP1CB, USP2, ERBIN, KIF5B, MYO5B, TUBB8P10, LIN7C, TOM1L1, PDP1, ZMYM1, ARMC2, THUMPD1, EEA1, PAM, NAA11, ECT2, OR8G5, CCDC15,
SNTB2, INO80D, ZFYVE9, BIRC6, IGHV3-48, ENPP2, CRYBG3, CAMSAP2, KRR1, BMP15, SIN3A, CEP350, UBR5, SNX13, ARHGAP10, USP53, MICAL2, PTPN3, BLTP1, KIAA1217, DNAJC13, FGF14, LMO7, FRK, INTS6,
RGPD6, COPB1, SEPTIN10, RP11-745A24.1, RNF34, CNBD1, TULP4, MOB1B, ZNF252P, RIF1, IGLV3-19, UBE2W, RAB3B, CLIP1, TBL1XR1, PLEKHA1, SSR1, DMRTB1, TRIP12, SASS6, MIER1, PRELID3B, PARM1, FHIP1A, ARHGAP5,
SLC6A5, SLC38A2, NIPBL, SMG1, ZC2HC1B, AC226119.4, PHEX, ANLN, SMAD5, UHMK1, MYO9A, RASAL2, RAP2B, N4BP2L2, SAMD12, ARHGAP12, HELZ, CACUL1, CLTC, MACF1, PALS1, ZNF483, SETD7, WASL, CKAP5,
PGM3, PHTF2, VPS13B, ARB2BP, ATOSA, ERC1, STAG3, RICTOR, ELL2, BLOC1S6, ZP3, TBX5, RB1CC1, CTTNBP2NL, USF3, ZC3H14, RP11-529J17.3, DNAJC3, CEP120, ARIH1, CPA6, ARID2, RPAP2, RAB3GAP1, SFT2D2,
ABCA5, WAPL, ROCK2, ZNF451, ITPRID2, LDHAL6A, BRCA2, ZBTB10, VPS13A, UFL1, TMEM263, UCN3, ENAH, ELK4, DNAJC10, UBA6, TM4SF4, POGZ, ANKRD17, KCNC4, PPP1R12A, SLC30A8, AC003989.4, MKLN1, CPE
